Organism: Homo sapiens
Source: miEAA, miRTarBase mature

microRNAs (24):
- hsa-miR-374b-5p
- hsa-miR-210-3p
- hsa-miR-466
- hsa-miR-1285-5p
- hsa-miR-4789-5p
- hsa-miR-3680-5p
- hsa-miR-5692b
- hsa-miR-4264
- hsa-miR-6867-5p
- hsa-miR-190a-3p
- hsa-miR-4797-3p
- hsa-miR-1277-5p
- hsa-miR-4789-3p
- hsa-miR-374a-5p
- hsa-miR-369-3p
- hsa-miR-223-5p
- hsa-miR-5692c
- hsa-miR-4798-3p
- hsa-miR-16-1-3p
- hsa-miR-5580-3p
- hsa-miR-574-5p
- hsa-miR-4643
- hsa-miR-5011-5p
- hsa-miR-511-3p

microRNA set: CNTNAP5
